Organism: Homo sapiens
Source: Rat Genome Database disease ontology annotations
Evidence codes: EXP inferred from experiment; IAGP association of genotype and phenotype; ISS sequence or structural similarity

Genes annotated directly (6):
- CHEK2 (checkpoint kinase 2): IAGP from ClinVar PMID:15095295
- ELMOD3 (ELMO domain containing 3): IAGP from ClinVar PMID:24039609
- POLR3A (RNA polymerase III subunit A): EXP from CTD; IAGP from ClinVar; IAGP from OMIM; 14 more
- POLR3B (RNA polymerase III subunit B): EXP from CTD; IAGP from ClinVar; IAGP from ClinVar PMID:16199547; 2 more
- TGFBR2 (transforming growth factor beta receptor 2): IAGP from ClinVar PMID:25326637
- TYMP (thymidine phosphorylase): IAGP from ClinVar PMID:25326637

Disease: hypomyelinating leukodystrophy 7
A hypomyelinating leukodystrophy characterized by autosomal recessive inheritance of hildhood onset of progressive motor decline manifest as spasticity, ataxia, tremor, and cerebellar signs, as well as mild cognitive regression that has material basis in homozygous or compound heterozygous mutation in the POLR3A gene on chromosome 10q22.
Identifier: DOID:0060794
Synonyms: 4H leukodystrophy 1; 4H syndrome; ADDH; ataxia, delayed dentition, and hypomyelination; ataxia-delayed dentition-hypomyelination syndrome; odontoleukodystrophy; dentoleukoencephalopathy
Parent terms: is a autosomal recessive disease; is a hypomyelinating leukodystrophy; is a anodontia; is a hypogonadism; is a Ataxia
